# RNA polymerase transcription factor SL1 complex

Organism: Caenorhabditis elegans
Source: Gene Ontology annotations
Aspect: cellular component
Evidence codes: IBA biological aspect of ancestor

A RNA polymerase I-specific transcription factor complex that contains the TATA-box-binding protein (TBP) and at least three TBP-associated factors including proteins known in mammals as TAFI110, TAFI63 and TAFI48.

Genes annotated directly (1):
- F23H11.2 (TATA box-binding protein-associated factor RNA polymerase I subunit B): part of, IBA

Identifier: GO:0005668
Synonyms: selectivity factor SL1 complex; TIF-IB
Parent terms: is a RNA polymerase I transcription regulator complex
